ANKRD13C (Homo sapiens): relations recorded in curated interaction databases

ANKRD13C interacts with CAV3 (IntAct/BioGRID) [PMID 28514442, 33961781]; CLDND2 (IntAct/BioGRID) [PMID 32296183]; CPLX2 (IntAct/BioGRID) [PMID 28514442, 33961781]; DLK1 (IntAct/BioGRID) [PMID 26186194, 28514442, 33961781]; FUNDC2 (BioGRID) [PMID 33961781]; GPR27 (BioGRID) [PMID 33961781]; GRIN1 (BioGRID) [PMID 33961781]; HNF4A (BIND) [PMID 14988562]; KCNS3 (IntAct/BioGRID) [PMID 28514442, 33961781]; KRAS (IntAct/BioGRID) [PMID 30194290]; MANSC1 (IntAct/BioGRID) [PMID 28514442, 33961781]; MARCHF4 (BioGRID) [PMID 33961781]; NRAS (IntAct) [PMID 30194290]; NTRK3 (IntAct/BioGRID) [PMID 35384245]; PEX3 (BioGRID) [PMID 34079125]; PTGDR (BioGRID) [PMID 20959461, 23762421]; PTGDR2 (BioGRID) [PMID 20959461]; SLC18A1 (IntAct/BioGRID) [PMID 28514442, 33961781]; SLC22A15 (BioGRID) [PMID 33961781]; SULT4A1 (BioGRID) [PMID 26186194]; TRIM25 (BioGRID) [PMID 29117863].